Organism: Danio rerio
Source: Alliance of Genome Resources disease annotations
Further genes annotated only to more specific terms: 317
Evidence codes: IEA electronic annotation

Associated genes (10):
- creb1a (cAMP responsive element binding protein 1a): implicated via orthology, IEA based on Creb1 (Rno)
- creb1b (cAMP responsive element binding protein 1b): implicated via orthology, IEA based on Creb1 (Rno)
- fosb (FosB proto-oncogene, AP-1 transcription factor subunit): marker via orthology, IEA based on FOSB (Hsa)
- meis1a (Meis homeobox 1 a): implicated via orthology, IEA based on CUP9 (Sce)
- meis1b (Meis homeobox 1 b): implicated via orthology, IEA based on CUP9 (Sce)
- meis2a (Meis homeobox 2a): implicated via orthology, IEA based on CUP9 (Sce)
- meis3 (myeloid ecotropic viral integration site 3): implicated via orthology, IEA based on CUP9 (Sce)
- pknox1.1 (pbx/knotted 1 homeobox 1.1): implicated via orthology, IEA based on CUP9 (Sce)
- pknox1.2 (pbx/knotted 1 homeobox 1.2): implicated via orthology, IEA based on CUP9 (Sce)
- pknox2 (pbx/knotted 1 homeobox 2): implicated via orthology, IEA based on CUP9 (Sce)

Disease: substance dependence
A substance-related disorder that involves the continued use of alcohol or other drugs despite problems related to use of the substance.
Identifier: DOID:9973
Synonyms: substance addiction
Parent terms: is a substance-related disorder
Child terms with annotated genes: alcohol dependence (191); nicotine dependence (108); drug dependence (177)
